GO term: positive regulation of cytotoxic T cell differentiation
Species: Bos taurus
Database: Gene Ontology annotations
Description: Any process that activates or increases the frequency, rate or extent of cytotoxic T cell differentiation.
Identifier: GO:0045585
Synonyms: positive regulation of cytotoxic T lymphocyte differentiation; positive regulation of cytotoxic T-cell differentiation; positive regulation of cytotoxic T-lymphocyte differentiation; up regulation of cytotoxic T cell differentiation; up-regulation of cytotoxic T cell differentiation; upregulation of cytotoxic T cell differentiation
Parent terms: is a positive regulation of T cell differentiation; is a regulation of cytotoxic T cell differentiation
Regulates: positively regulates cytotoxic T cell differentiation
Aspect: biological process
Evidence codes: IBA biological aspect of ancestor; IEA electronic annotation

Genes annotated directly (2):
- SART1 (spliceosome associated factor 1, recruiter of U4/U6.U5 tri-snRNP): involved in, IEA
- TNFSF9 (TNF superfamily member 9): involved in, IBA
